# nucleotide biosynthetic process (GO:0009165)

Organism: Caenorhabditis elegans
Source: WormEnrichr library GO Biological Process AutoRIF Predicted zscore
Set type: genes predicted for the term from their co-expression with genes already linked to it

Genes (200):
abts-3, acy-1, aex-3, arcp-1, arrd-17, atgp-1, B0198.3, bam-2, bug-1, C11E4.6, C29H12.6, C35E7.2, C35E7.4, cab-1, cal-4, camt-1, ccb-1, cdka-1, cest-19, cfi-1, cha-1, che-12, che-3, ckk-1, ckr-2,
cla-1, clh-2, clip-1, cmk-1, cpna-5, ctbp-1, daf-19, daf-3, daf-5, dep-1, dgk-1, dgk-3, dgk-5, DH11.5, dmsr-8, dop-5, egl-19, egl-2, egl-30, exp-2, F07A5.4, F10E7.9, F20D6.8, F21C10.3, F26F12.3,
F28E10.1, F32B5.7, F33G12.6, F54E4.3, F54G2.1, fmil-1, frm-3, frm-8, gar-2, gar-3, gbb-1, glb-24, glc-3, glr-1, glr-5, gogo-1, gpa-7, gpcp-1, H01G02.3, H10E21.5, hif-1, hlh-30, ida-1, ilcr-1, inx-1,
jip-1, jnk-1, jph-1, K05F1.6, K09F5.6, kcnl-1, kin-29, klc-2, lad-2, ldb-1, lgc-39, lin-59, M02E1.1, M03C11.1, madd-2, madd-4, mapk-15, marc-5, max-1, mfsd-6, mig-39, miz-1, mpz-1, nca-2, ncx-4,
ndrr-2, nep-11, nep-21, nhr-1, nhr-40, nlp-8, nlr-1, npr-2, nrsn-1, nrx-1, nssp-70, olrn-1, pag-3, pde-1, pde-4, pghm-1, pitp-1, plc-1, pll-1, plx-2, ptl-1, ptp-1, ptp-3, ptr-5, qui-1,
rab-3, rbf-1, rga-6, rgs-1, rgs-6, rhgf-1, rpy-1, sad-1, seb-3, sem-4, shk-1, shw-1, sipa-1, slo-1, sma-9, snt-4, sol-1, sto-2, syd-1, syd-9, syg-1, T12A7.2, T13H5.1, T14B1.1, T28D6.4,
T28D6.5, tag-180, tbc-16, tbc-18, tom-1, tpa-1, trk-1, twk-17, twk-2, twk-43, tyra-3, ubc-17, unc-1, unc-10, unc-103, unc-104, unc-13, unc-14, unc-18, unc-2, unc-36, unc-41, unc-43, unc-44, unc-51,
unc-53, unc-64, unc-7, unc-70, unc-73, unc-77, unc-79, unc-80, unc-86, unc-9, W03G11.4, W05H12.1, Y106G6G.2, Y43F8C.3, Y54G2A.26, Y64G10A.7, Y67A10A.7, Y73F8A.5, Y97E10AR.1, zag-1, ZC581.9, zfh-2, zfp-1, ZK265.7, ZK287.1
